Organism: Mus musculus
Source: CellMarker 2.0
Tissue: Gut
Condition: normal

Marker genes (3):
- Muc2 (mucin 2): experiment (PMID 32180555)
- Spink4 (serine peptidase inhibitor, Kazal type 4): experiment (PMID 32180555)
- Tff3 (trefoil factor 3, intestinal): experiment (PMID 32180555)

Cell type: Goblet cell, Gut
Cell Ontology: CL:0000160
Papers: ISX-29 manipulates endocrine progenitor fate revealing conserved intestinal lineages in mouse and human organoids. Molecular metabolism 2020 (PMID 32180555)
